# proline dehydrogenase activity

Organism: Sus scrofa
Source: Gene Ontology annotations
Aspect: molecular function
Evidence codes: IEA electronic annotation

Catalysis of the reaction: L-proline + a quinone = (S)-1-pyrroline-5-carboxylate + a quinol + H+.

Genes annotated directly (2):
- PRODH2 (proline dehydrogenase 2): enables, IEA
- PRODH (proline dehydrogenase 1): enables, IEA

Identifier: GO:0004657
Synonyms: proline oxidase activity
Parent terms: is a oxidoreductase activity, acting on the CH-NH group of donors, quinone or similar compound as acceptor
